NONMMUG010358
Mus musculus, miEAA, NPInter mature

microRNAs (2):
- mmu-miR-493-3p
- mmu-miR-874-3p
